Organism: Bos taurus
Source: Gene Ontology annotations
Aspect: cellular component
Further genes annotated only to more specific terms: 734
Evidence codes: IBA biological aspect of ancestor; IDA direct assay; IEA electronic annotation

Genes annotated directly (2):
- ATP5F1D (ATP synthase F1 subunit delta): located in, IDA PMID:1827992
- FKBP8 (FKBP prolyl isomerase 8): is active in, IBA

Genes annotated directly: located in, IEA (14):
- A0A3Q1MR62
- A0A3Q1N2B6
- BNIP3 (BCL2 interacting protein 3)
- BNIP3L (BCL2 interacting protein 3 like)
- CIDEA (cell death inducing DFFA like effector a)
- COX5B (cytochrome c oxidase subunit 5B)
- HSD17B8 (hydroxysteroid 17-beta dehydrogenase 8)
- IMMT
- SDHD (succinate dehydrogenase complex subunit D)
- TIMM10B
- TIMM8A
- TIMM8B
- TOMM20
- UCP1 (uncoupling protein 1)

GO term: mitochondrial envelope
The double lipid bilayer enclosing the mitochondrion and separating its contents from the cell cytoplasm; includes the intermembrane space.
Identifier: GO:0005740
Parent terms: is a organelle envelope; part of mitochondrion
Child terms with annotated genes: mitochondrial permeability transition pore complex (9); mitochondrial intermembrane space (67); mitochondrial membrane (709)
